# positive regulation of tendon cell differentiation

Organism: Homo sapiens
Source: Gene Ontology annotations
Aspect: biological process
Evidence codes: IEA electronic annotation; ISS sequence or structural similarity

Any process that activates or increases the frequency, rate or extent of tendon cell differentiation.

Genes annotated directly (2):
- GDF7 (growth differentiation factor 7): involved in, IEA
- NR5A2 (nuclear receptor subfamily 5 group A member 2): involved in, ISS

Identifier: GO:2001051
Synonyms: positive regulation of muscle attachment cell differentiation
Parent terms: is a positive regulation of cell differentiation; is a regulation of tendon cell differentiation
Regulates: positively regulates tendon cell differentiation
